positive regulation of amino acid transport
Homo sapiens, Harmonizome dataset GO Biological Process Annotations

Any process that activates, maintains or increases the frequency, rate or extent of the directed movement of amino acids into, out of or within a cell, or between cells, by means of some agent such as a transporter or pore. (Gene Ontology, GO_0051957)

Link: http://amigo.geneontology.org/amigo/term/GO:0051957
Set type: biological process
Association: gene-biological process associations from curated gene annotations
Measurement: association by literature curation

Genes (10):
RAB3GAP1, SLC6A1, CLTRN, GRIK1, TRH, AVPR1A, DPYSL2, AVP, P2RX7, HTR6
